MP_FUSION_OF_ATLAS_AND_ODONTOID_PROCESS
Mus musculus, MSigDB 2026.2.Mm, Mammalian Phenotype Ontology

the large protuberance that projects upward from the cervical axis (C2), around which the cervical atlas normally rotates, is instead fused to elements of the atlas; the odontoid process may or may not remain attached to the axis

Exact source: MP:0010701

Members (10):
Rarg, Hyal2, Rara, Hoxb3, Shh, Phc2, Hoxd3, Pax1, Rarb, Rai1
